Organism: Mus musculus
Source: Alliance of Genome Resources disease annotations
Evidence codes: IEA electronic annotation

Associated genes (3):
- C3 (complement component 3): implicated via orthology, IEA based on C3 (Hsa)
- Cfb (complement factor B): implicated via orthology, IEA based on CFB (Hsa)
- Htra1 (HtrA serine peptidase 1): implicated via orthology, IEA based on HTRA1 (Hsa)

Disease: age related macular degeneration 7
An age related macular degeneration conferred by variation in the HTRA1 gene on chromosome 10q26.
Identifier: DOID:0110019
Synonyms: ARMD7
Parent terms: is a age related macular degeneration
